# normal protein export from nucleus during vegetative growth

Organism: Schizosaccharomyces pombe
Source: PomBase single-locus phenotype annotations

A transport phenotype observed in the vegetative growth phase of the life cycle in which the export of protein from the nucleus is normal (i.e. indistinguishable from wild type). Export of all proteins or a specific protein may be assayed.

Genes whose perturbation gives this phenotype (2):
- cut1 (separase): ptr4-1 (nucleotide_mutation, Not assayed or wild type, microscopy) PMID:14511667
- top2 (DNA topoisomerase II): ptr11-1 (amino_acid_mutation, Not assayed or wild type, microscopy) PMID:15161942

Identifier: FYPO:0004397
Parent terms: is a normal intracellular protein transport during vegetative growth
